# ZNF544

Organism: Homo sapiens
Source: miEAA, miRTarBase mature

microRNAs (24):
hsa-miR-3171, hsa-miR-2054, hsa-miR-199a-5p, hsa-miR-455-5p, hsa-miR-19b-3p, hsa-miR-301a-5p, hsa-miR-519e-5p, hsa-miR-770-5p, hsa-miR-5004-3p, hsa-miR-511-3p, hsa-miR-8075, hsa-miR-4712-5p, hsa-miR-515-5p, hsa-miR-146a-3p, hsa-miR-3921, hsa-miR-3191-5p, hsa-miR-4502, hsa-miR-5584-3p, hsa-miR-5571-5p, hsa-miR-301b-5p, hsa-miR-199b-5p, hsa-miR-1825, hsa-miR-4653-5p, hsa-miR-19a-3p
